Organism: Homo sapiens
Source: Harmonizome dataset HMDB Metabolites of Enzymes
Set type: metabolite
Association: protein-metabolite associations by manual literature curation
Measurement: association by literature curation

Genes (34):
- PLB1 (phospholipase B1)
- CPT1A (carnitine palmitoyltransferase 1A)
- MOGAT2 (monoacylglycerol O-acyltransferase 2)
- PNLIP (pancreatic lipase)
- LIPF (lipase F, gastric type)
- CETP (cholesteryl ester transfer protein)
- LIPG (lipase G, endothelial type)
- P4HB (prolyl 4-hydroxylase subunit beta)
- MOGAT1 (monoacylglycerol O-acyltransferase 1)
- PNLIPRP1 (pancreatic lipase related protein 1)
- APOB (apolipoprotein B)
- MOGAT3 (monoacylglycerol O-acyltransferase 3)
- CD36 (CD36 molecule (CD36 blood group))
- CPT1B (carnitine palmitoyltransferase 1B)
- APOA1 (apolipoprotein A1)
- PNPLA3 (patatin like domain 3, 1-acylglycerol-3-phosphate O-acyltransferase)
- APOE (apolipoprotein E)
- LIPA (lipase A, lysosomal acid type)
- SLC27A1 (solute carrier family 27 member 1)
- PNLIPRP2 (pancreatic lipase related protein 2 (gene/pseudogene))
- LIPC (lipase C, hepatic type)
- MTTP (microsomal triglyceride transfer protein)
- DGAT2 (diacylglycerol O-acyltransferase 2)
- LIPE (lipase E, hormone sensitive type)
- APOA4 (apolipoprotein A4)
- APOA5 (apolipoprotein A5)
- CES1 (carboxylesterase 1)
- PNPLA4 (patatin like domain 4, phospholipase and triacylglycerol lipase)
- DGAT1 (diacylglycerol O-acyltransferase 1)
- APOC3 (apolipoprotein C3)
- CEL (carboxyl ester lipase)
- CPT2 (carnitine palmitoyltransferase 2)
- MGLL (monoglyceride lipase)
- LPL (lipoprotein lipase)

Gene set: TG(14:0/20:2n6/20:3n6)
Link: http://www.hmdb.ca/metabolites/HMDB42589
